# normophosphatemic familial tumoral calcinosis

Organism: Rattus norvegicus
Source: Rat Genome Database disease ontology annotations
Evidence codes: ISO sequence orthology

A calcinosis that is characterized by massive periarticular, and seldom visceral, deposition of calcified tumors.

Genes annotated directly (1):
- Samd9 (sterile alpha motif domain containing 9): ISO from CTD; ISO from OMIM; ISO from ClinVar PMID:16960814

Identifier: DOID:0080170
Synonyms: NFTC; tumoral calcinosis with normophosphatemia
Parent terms: is a calcinosis
